GO term: beta-catenin destruction complex
Species: Sus scrofa
Database: Gene Ontology annotations
Description: A cytoplasmic protein complex containing glycogen synthase kinase-3-beta (GSK-3-beta), the adenomatous polyposis coli protein (APC), and the scaffolding protein axin, among others; phosphorylates beta-catenin, targets it for degradation by the proteasome.
Identifier: GO:0030877
Synonyms: APC-Axin-1-beta-catenin complex; Axin-APC-beta-catenin-GSK3B complex; BDC; beta-catenin degradation complex
Parent terms: is a intracellular protein-containing complex; is a catalytic complex
Aspect: cellular component
Evidence codes: IBA biological aspect of ancestor; IEA electronic annotation

Genes annotated directly (9):
- AXIN2 (axin 2): part of, IBA
- APC (APC regulator of WNT signaling pathway): part of, IBA; IEA
- APC2 (APC regulator of WNT signaling pathway 2): part of, IBA
- CTNNB1 (catenin beta 1): part of, IEA
- DACT1 (dishevelled binding antagonist of beta catenin 1): colocalizes with, IEA
- CTNNBIP1 (catenin beta interacting protein 1): part of, IBA; IEA
- CACYBP (calcyclin binding protein): part of, IEA
- SIAH1 (siah E3 ubiquitin protein ligase 1): part of, IEA
- AXIN1 (axin 1): part of, IBA; IEA
